# ZNF480 (zinc finger protein 480)

Organism: Homo sapiens
Source: ChEA3 tissue library, fibroblast
Content: genes co-expressed with the factor in samples of this tissue

Co-expressed genes (300):
CYP46A1, ADAM32, FBXO15, UBE2D3, FCRL5, TIGD1, DDX52, ZNF29P, DNTTIP2, CAPZA2, CCDC169, XRCC2, TXNL1, CFAP69, GULP1, TPH2, MRPS18C, CNOT7, TBPL1, RICTOR, DNAAF2, TRAPPC3L, ZNF121, AP002962.1, ACOT13,
EEF1E1, RBIS, B4GALNT2, POTEC, METTL5, OPHN1, ZNF254, TFPI, CCDC90B, CTD-2311M21.2, CMC1, ACSM2A, CYCS, PSMA2, PSMA3, VTA1, CIBAR1, TSPAN6, ERVW-1, RAB18, RP11-368J22.2, GTF2A2, MED21, SNRPE, ZNF471,
SUMO1, PSMA4, SKP1, SRP14, ATP10B, SDCBP, PFN2, PCDHA4, ARHGAP15, ASF1A, NDUFA5, ANKRD10, NDUFC2, SRP19, CCDC144A, ZNG1A, CTD-2554C21.2, EIF3M, SSB, NDUFAF4, DYNAP, FBXO22, KRR1, REST, TCEAL8,
FAM47E, EPPIN, LSM8, RO60, WNK3, EVX2, RP11-536C10.3, GOLGA2P5, DIAPH2, INTU, AP1S2, RP11-484L7.2, PRSS3P2, CTD-2060F24.1, NDUFAF6, DCAF13, HELB, BCAS2, SMN2, SMG1P5, HTN1, ZNF708, LSM5, NTRK3, SPCS2,
MOB4, B3GAT1, RAP1BP3, SNRPG, LLPH, MRPL42, RP11-438N5.4, IGFL4, AK6, MYLK3, L2HGDH, VBP1, PAIP2, SRP9, HMGN3, ZNF519, SACK1F, PACRGL, GTF3C6, MMADHC, MTRNR2L12, RPF1, ZNF442, SPATA6L, CYB5R4,
PSMD14, PSMC6, SLC24A2, DPY30, ORC2, CALM2, TMEM167A, HNRNPH1, C4BPB, ZNF626, TOMM5, PDHB, CCDC122, HIBCH, SLC38A6, ATG12, ZNF644, KNOP1, TMEM128, TET1, ZNF486, KLHL3, UBE2V2, PTS, GNG11,
HSPE1-MOB4, ZNF529, SSBP1, SPTLC3, OR7E129P, CNTLN, ZFAND6, DELEC1, SERPINA10, ALG13, PRPF40A, TCEAL7, NUDCD2, UBLCP1, FGF13, POLR2K, AP3S1, MARCHF7, ZNF681, AKR1B15, ZNF43, PUS7L, RP11-113D6.10, C1orf56, TAF9,
MED7, TECRL, NDUFV2P1, NEMF, EYS, NXNL2, SAR1A, ANKRD20A19P, SHPRH, KATNBL1, SLC22A25, BAZ2B, SHQ1, STK33, MRPL22, SEM1, CACYBP, SPATA7, GNG5, TXNDC9, ATG5, GADL1, ZNF557, JMJD1C, MRPL50,
RP11-153M7.3, COX16, TMBIM4, MNAT1, CNBP, HSBP1, TEX10, DCPH1, C18orf32, AMN1, DCTN6, PDE6A, CDH18, PNPLA4, PPA2, CHORDC1, SRSF3, PLEKHH1, FKBP3, PKIB, BTF3L4, NDUFC1, ZNF134, MRPL13, GTF2H2,
RP13-444K19.1, EMC2, PLEKHA5, FGD4, TXNDC17, THUMPD1, EMC4, SKIL, KGD4, BET1, ADGRG2, ASB4, NOL8, ABRACL, ZNF429, REXO1L1P, FAM228B, SUB1, ZBED5, NANOG, STMP1, RP11-345J4.5, SOX11, NME7, RTKN2,
MED28, RAB2A, TBC1D32, TERF1, COMMD3, PSMG4, N4BP2L2, SET, MYORG, CENPC, COX11, ANKRD36BP2, EIF4E, KIAA1586, PTBP2, PPP1R2, RAB1A, OCLN, CCNG1, ANKLE1, PIGFP3, MRPS28, EXOSC3, ZNF195, PTGES3,
RCHY1, LARP7, MRPL32, FSIP2, GOLGA2P3Y, SS18L2, CMSS1, ZNF880, ARF4, PUM3, MAGOHB, TMEM106B, L1TD1, CWC27, EAPP, ALG6, DDHD1, LY96, ZNF568, CETN3, EFNA5, RAB3IP, SLC35A1, PCDHA10, ZSCAN30
